Disease: Lumbar disc disease
Species: Homo sapiens
Database: DisGeNET, all sources
UMLS: C0221775
Class: Disease or Syndrome

Score 0.3 or more (5):
- CILP (cartilage intermediate layer protein)
- COL9A3 (collagen type IX alpha 3 chain)
- ASPN (asporin)
- COL11A1 (collagen type XI alpha 1 chain)
- THBS2 (thrombospondin 2)

Score below 0.1, mostly text-mined (44):
COL9A2, VDR, DCT, RANBP2, TRP-AGG2-6, ACAN, CASP9, MMP2, MMP3, TRP-TGG3-1, TRPC3, GDF5, TNFSF10, ADAMTS4, FAS, FASLG, COL1A1, ESR1, FGFR1, FGFR3, HIF1A, IL1A, IL4, IL6, IL10,
SMAD4, MMP1, MMP9, MMP13, MT-CO2, PRKN, PTEN, TIMP1, TNF, PPM1D, TNFRSF10A, IL18RAP, CHST3, ADAMTS3, ADAMTS5, TSLP, VESTAR, MIR100, MIR589
